negative regulation of binding
Homo sapiens, Harmonizome dataset GO Biological Process Annotations 2025

Any process that stops or reduces the rate or extent of binding, the selective interaction of a molecule with one or more specific sites on another molecule. (Gene Ontology, GO_0051100)

Link: http://amigo.geneontology.org/amigo/term/GO:0051100
Set type: biological process
Association: gene-biological process associations from curated gene annotations
Measurement: association by literature curation

Genes (67):
AURKA, BAX, BTAF1, CAMK1, CARD16, CARD18, CFHR1, CFHR2, CFHR5, CPNE1, CSNK1E, CTNNBIP1, DACT1, DDX11, DKK1, DNAJB2, E2F1, EFHB, GEMIN2, GNL3L, GOLGA2, GTF2F1, GTPBP4, GZMA, HABP4,
HMGA2, IFI16, IFIT1, IFIT2, ILRUN, ITGB1BP1, JUN, KDM1A, LEF1, LOC107987479, LRPAP1, LRRK2, MAPK8, MDFI, MITD1, NES, NFIB, PDZD2, PEX14, PEX19, PLN, PSME3IP1, RACK1, RALB, ROCK1,
RSF1, SLN, SLPI, SMOX, SP100, STYX, SUMO1, SUMO2, SUMO4, SYMPK, TFAP4, TLE5, TMC8, USP33, WAPL, XIRP1, ZFPM1
